microRNA set: NONHSAG040409
Species: Homo sapiens
Database: miEAA, NPInter mature

microRNAs (68):
- hsa-miR-125b-5p
- hsa-miR-526b-3p
- hsa-miR-1298-5p
- hsa-miR-7-2-3p
- hsa-miR-135b-5p
- hsa-miR-30b-3p
- hsa-miR-378i
- hsa-miR-125a-3p
- hsa-miR-20b-3p
- hsa-miR-361-3p
- hsa-miR-519d-3p
- hsa-miR-382-5p
- hsa-miR-154-3p
- hsa-miR-106b-3p
- hsa-miR-130b-3p
- hsa-miR-21-3p
- hsa-miR-590-3p
- hsa-miR-379-3p
- hsa-miR-93-3p
- hsa-miR-374b-3p
- hsa-miR-377-3p
- hsa-miR-204-3p
- hsa-miR-130a-3p
- hsa-miR-23c
- hsa-miR-208b-3p
- hsa-miR-3666
- hsa-miR-6893-3p
- hsa-miR-30e-3p
- hsa-miR-106a-3p
- hsa-miR-136-3p
- hsa-miR-211-3p
- hsa-miR-4319
- hsa-miR-374a-3p
- hsa-miR-340-5p
- hsa-miR-23b-3p
- hsa-miR-488-3p
- hsa-miR-186-3p
- hsa-miR-208a-3p
- hsa-miR-376b-3p
- hsa-miR-10a-3p
- hsa-miR-493-5p
- hsa-miR-10b-3p
- hsa-miR-494-3p
- hsa-miR-142-3p
- hsa-miR-486-3p
- hsa-miR-19b-1-5p
- hsa-miR-487a-3p
- hsa-miR-23a-3p
- hsa-miR-30d-3p
- hsa-miR-543
- hsa-miR-301b-3p
- hsa-miR-3118
- hsa-miR-452-3p
- hsa-miR-6866-3p
- hsa-miR-376a-3p
- hsa-miR-133b
- hsa-miR-499a-3p
- hsa-miR-5590-3p
- hsa-miR-188-3p
- hsa-miR-301a-3p
- hsa-miR-425-5p
- hsa-miR-370-3p
- hsa-miR-369-3p
- hsa-miR-410-3p
- hsa-miR-323a-3p
- hsa-miR-1224-3p
- hsa-miR-454-3p
- hsa-miR-376c-3p
